Organism: Mus musculus
Source: Enrichr library MGI Mammalian Phenotype 2017
Set type: genes associated with a phenotype

Genes (35):
Atp7a, Chrng, Cpeb2, Dbnl, Dhcr7, Dscam, Fbln1, Fgfr3, Foxp3, Fstl1, Fzd3, Gja1, Grin1, Gsc, Itpa, Kat2a, Kif5a, Mafb, Mcm2, Mecp2, Msx1, Muc5b, Nalcn, Ndufs4, Ntrk2,
Olig2, Phox2b, Pitx3, Ppme1, Ptges3, Robo3, Slc27a4, Slc6a9, Tlx3, Ttl

Gene set: MP:0001951 abnormal breathing pattern
